microRNA set: SLC44A2
Species: Homo sapiens
Database: miEAA, NPInter mature

microRNAs (45):
- hsa-miR-1-3p
- hsa-miR-1208
- hsa-miR-1225-3p
- hsa-miR-124-3p
- hsa-miR-1248
- hsa-miR-125a-3p
- hsa-miR-1294
- hsa-miR-140-3p
- hsa-miR-149-3p
- hsa-miR-18a-3p
- hsa-miR-1909-3p
- hsa-miR-1913
- hsa-miR-206
- hsa-miR-3117-3p
- hsa-miR-3126-3p
- hsa-miR-3147
- hsa-miR-3151-5p
- hsa-miR-3183
- hsa-miR-3189-3p
- hsa-miR-34a-3p
- hsa-miR-34c-3p
- hsa-miR-423-3p
- hsa-miR-4265
- hsa-miR-4270
- hsa-miR-4290
- hsa-miR-4296
- hsa-miR-4300
- hsa-miR-4304
- hsa-miR-4322
- hsa-miR-449a
- hsa-miR-449b-3p
- hsa-miR-483-3p
- hsa-miR-486-3p
- hsa-miR-489-3p
- hsa-miR-492
- hsa-miR-506-3p
- hsa-miR-520d-3p
- hsa-miR-524-3p
- hsa-miR-574-3p
- hsa-miR-613
- hsa-miR-623
- hsa-miR-629-3p
- hsa-miR-762
- hsa-miR-920
- hsa-miR-935
